# inosine catabolic process

Organism: Canis lupus familiaris
Source: Gene Ontology annotations
Aspect: biological process
Evidence codes: IBA biological aspect of ancestor; IEA electronic annotation

The chemical reactions and pathways resulting in the breakdown of inosine, hypoxanthine riboside, a nucleoside found free but not in combination in nucleic acids except in the anticodons of some tRNAs.

Genes annotated directly (3):
- PNP (purine nucleoside phosphorylase): involved in, IBA
- URAD (ureidoimidazoline (2-oxo-4-hydroxy-4-carboxy-5-) decarboxylase): involved in, IEA
- XDH (xanthine dehydrogenase): involved in, IEA

Identifier: GO:0006148
Synonyms: inosine breakdown; inosine catabolism; inosine degradation
Parent terms: is a inosine metabolic process; is a purine ribonucleoside catabolic process
